Curated gene-disease associations, DisGeNET
Organism: Homo sapiens

RENAL HYPODYSPLASIA/APLASIA 3: GREB1L
RENAL HYPOPLASIA, ISOLATED (disorder): PAX2
RENAL TUBULAR ACIDOSIS, DISTAL, AUTOSOMAL RECESSIVE: ATP6V0A4, ATP6V1B1, FOXI1
RENAL TUBULAR ACIDOSIS, DISTAL, WITH HEMOLYTIC ANEMIA (disorder): SLC4A1
RENAL-HEPATIC-PANCREATIC DYSPLASIA: NPHP3, NEK8
RENAL-HEPATIC-PANCREATIC DYSPLASIA 1: NPHP3
RENAL-HEPATIC-PANCREATIC DYSPLASIA 2: NEK8
RETINAL ARTERIAL MACROANEURYSM WITH SUPRAVALVULAR PULMONIC STENOSIS: IGFBP7
RETINAL ARTERIES, TORTUOSITY OF: COL4A1
RETINAL CONE DYSTROPHY 4: CACNA2D4
RETINAL DYSTROPHY AND IRIS COLOBOMA WITH OR WITHOUT CONGENITAL CATARACT: MIR204
RETINAL DYSTROPHY AND OBESITY: TUB
RETINAL DYSTROPHY WITH INNER RETINAL DYSFUNCTION AND GANGLION CELL ABNORMALITIES: ITM2B
RETINAL DYSTROPHY WITH OR WITHOUT EXTRAOCULAR ANOMALIES: RCBTB1
RETINAL DYSTROPHY WITH OR WITHOUT MACULAR STAPHYLOMA: CFAP410
RETINAL DYSTROPHY, IRIS COLOBOMA, AND COMEDOGENIC ACNE SYNDROME: RBP4
RETINAL DYSTROPHY, JUVENILE CATARACTS, AND SHORT STATURE SYNDROME: RDH11
RETINAL NONATTACHMENT, NONSYNDROMIC CONGENITAL: ATOH7, FZD4
RETINITIS PIGMENTOSA 1: RP1
RETINITIS PIGMENTOSA 12 (disorder): CRB1
RETINITIS PIGMENTOSA 19: ABCA4
RETINITIS PIGMENTOSA 2 (disorder): RP2
RETINITIS PIGMENTOSA 27: NRL
RETINITIS PIGMENTOSA 28: FAM161A
RETINITIS PIGMENTOSA 3: RPGR
RETINITIS PIGMENTOSA 30: FSCN2
RETINITIS PIGMENTOSA 33 (disorder): SNRNP200, SOX2
RETINITIS PIGMENTOSA 35: SEMA4A
RETINITIS PIGMENTOSA 36: PRCD
RETINITIS PIGMENTOSA 37 (disorder): NR2E3
RETINITIS PIGMENTOSA 38 (disorder): MERTK
RETINITIS PIGMENTOSA 39 (disorder): USH2A
RETINITIS PIGMENTOSA 40 (disorder): PDE6B
RETINITIS PIGMENTOSA 41 (disorder): PROM1
RETINITIS PIGMENTOSA 42: KLHL7
RETINITIS PIGMENTOSA 43: PDE6A
RETINITIS PIGMENTOSA 44: RGR
RETINITIS PIGMENTOSA 45: CNGB1, COL11A1
RETINITIS PIGMENTOSA 47: SAG
RETINITIS PIGMENTOSA 48: GUCA1B
